Gene set: organelle (part 3 of 4)
Species: Homo sapiens
Database: Harmonizome dataset LOCATE Predicted Protein Localization Annotations
Description: Organized structure of distinctive morphology and function. Includes the nucleus, mitochondria, plastids, vacuoles, vesicles, ribosomes and the cytoskeleton, and prokaryotic structures such as anammoxosomes and pirellulosomes. Excludes the plasma membrane. (Gene Ontology, GO_0043226)
Link: http://locate.imb.uq.edu.au/searchpages/HumanGO:0043226.shtml
Set type: cellular component
Association: protein-cellular component associations by sequence similarity to localization sequences
Measurement: association by computational motif search

Genes, continued:
KRT14 KRT15 KRT16 KRT17 KRT18 KRT18P36 KRT18P48 KRT18P51 KRT18P8 KRT19 KRT2 KRT20 KRT23 KRT24 KRT25 KRT26 KRT27 KRT28 KRT3 KRT42P KRT5 KRT6A KRT6B KRT6C KRT7
KRT71 KRT72 KRT73 KRT74 KRT75 KRT76 KRT77 KRT78 KRT79 KRT8 KRT80 KRT84 KRT8P11 KRT8P47 KRT9 KRTAP10-9 KRTAP19-5 KRTAP27-1 KRTAP4-11 KRTAP5-1 KRTAP5-9 KRTCAP2 KRTCAP3 KRTDAP KSR1
KSR2 KTI12 KXD1 KY KYAT1 KYAT3 L1CAM L2HGDH L3HYPDH L3MBTL1 L3MBTL2 L3MBTL3 L3MBTL4 LACRT LACTB LACTB2 LAD1 LAG3 LAGE3 LAIR1 LAIR2 LAMA1 LAMA2 LAMA3 LAMA4
LAMC3 LAMP1 LAMTOR1 LAMTOR2 LAMTOR3 LAMTOR4 LAMTOR5 LANCL1 LANCL2 LANCL3 LAPTM4A LAPTM4B LAPTM5 LARGE1 LARGE2 LARP1 LARP1B LARP1BP1 LARP1BP3 LARP4 LARP4B LARP6 LARP7 LARS2 LAS1L
LASP1 LAT LAT2 LATS1 LATS2 LAX1 LAYN LBR LBX1 LBX2 LCA5 LCA5L LCLAT1 LCMT1 LCMT2 LCN1 LCN10 LCN12 LCN15 LCN1P1 LCN1P2 LCN2 LCN6 LCN9 LCOR
LCORL LCP2 LDB1 LDB2 LDB3 LDHAL6B LDHAP3 LDHD LDLRAD1 LDLRAD4 LDLRAP1 LDOC1 LEF1 LELP1 LEMD1 LEMD2 LEMD3 LENG1 LENG8 LENG9 LEO1 LEPROT LEPROTL1 LETM1 LETM2
LETMD1 LETR1 LEUTX LFNG LGALS12 LGALS16 LGALS3 LGALS4 LGALS8 LGALS9 LGI1 LGI2 LGI3 LGI4 LGMN LGR6 LHCGR LHFPL1 LHFPL3 LHFPL3-AS1 LHFPL6 LHPP LHX1 LHX2 LHX3
LHX4 LHX5 LHX6 LHX8 LHX9 LIAS LIAT1 LIFR LIG1 LIG3 LIG4 LILRA1 LILRA2 LILRA3 LILRA4 LILRA5 LILRA6 LILRB1 LILRB3 LILRB4 LILRB5 LIMA1 LIMCH1 LIMD1 LIMD1-AS1
LIMD2 LIME1 LIMK1 LIMK2 LIMS1 LIMS2 LIN28A LIN28B LIN37 LIN52 LIN7B LIN9 LINC-PINT LINC00174 LINC00200 LINC00205 LINC00208 LINC00239 LINC00242 LINC00243 LINC00260 LINC00303 LINC00304 LINC00305 LINC00308
LINC00310 LINC00313 LINC00315 LINC00326 LINC00328 LINC00452 LINC00467 LINC00469 LINC00471 LINC00472 LINC00474 LINC00479 LINC00482 LINC00485 LINC00520 LINC00526 LINC00527 LINC00575 LINC00607 LINC00615 LINC00632 LINC00639 LINC00654 LINC00664 LINC00693
LINC00710 LINC00842 LINC00865 LINC00869 LINC00879 LINC00898 LINC00900 LINC00907 LINC00922 LINC00954 LINC00960 LINC00971 LINC00997 LINC01002 LINC01011 LINC01019 LINC01104 LINC01116 LINC01118 LINC01120 LINC01122 LINC01128 LINC01138 LINC01144 LINC01148
LINC01168 LINC01189 LINC01192 LINC01235 LINC01242 LINC01260 LINC01344 LINC01446 LINC01465 LINC01501 LINC01521 LINC01545 LINC01547 LINC01548 LINC01551 LINC01556 LINC01560 LINC01588 LINC01599 LINC01618 LINC01620 LINC02145 LINC02167 LINC02210 LINC02691
LINC02693 LINC02694 LINC02817 LINC02860 LINC02870 LINC02872 LINC02875 LINC02897 LINC02898 LINC02899 LINC02905 LINC02906 LINC02907 LINC02908 LINC02914 LINC02915 LINC03033 LINC03040 LINC03041 LINC03042 LINC03124 LIPA LIPE LIPF LIPJ
LIPK LIPM LIPN LIPT2 LIX1 LIX1L LKAAEAR1 LLGL1 LLGL2 LLPH LMAN1 LMAN1L LMAN2 LMAN2L LMBR1 LMBRD1 LMBRD2 LMCD1 LMF1 LMF2 LMLN LMNA LMNB1 LMNB2 LMNTD2
LMO1 LMO2 LMO4 LMO7 LMOD2 LMOD3 LMTK1 LMTK2 LMX1A LMX1B LNP1 LNPK LNX1 LNX2 LOC100506127 LOC100653049 LOC101929876 LOC101930072 LOC102724334 LOC102724488 LOC102724631 LOC102724985 LOC102725016 LOC102725035 LOC102725135
LOC113230 LOC126860 LOC127011 LOC131055 LOC139542 LOC142937 LOC145837 LOC149351 LOC150051 LOC150776 LOC151174 LOC151760 LOC199882 LOC200726 LOC202181 LOC255187 LOC283440 LOC283683 LOC283710 LOC283804 LOC283914 LOC284009 LOC284023 LOC284395 LOC284577
LOC284912 LOC285095 LOC285299 LOC285442 LOC285484 LOC285697 LOC285768 LOC285847 LOC286094 LOC286177 LOC286297 LOC339529 LOC340089 LOC340113 LOC340268 LOC342293 LOC343052 LOC344065 LOC387939 LOC388210 LOC388282 LOC388436 LOC388553 LOC388572 LOC388780
LOC388813 LOC389033 LOC389405 LOC389607 LOC389842 LOC389895 LOC389906 LOC390705 LOC390760 LOC390876 LOC390937 LOC390998 LOC391343 LOC391405 LOC391742 LOC391746 LOC392145 LOC392364 LOC393078 LOC399715 LOC399815 LOC400099 LOC400655 LOC400682 LOC400768
LOC400867 LOC400879 LOC400927 LOC400958 LOC401002 LOC401052 LOC401068 LOC401220 LOC401317 LOC401320 LOC401357 LOC401410 LOC401442 LOC401703 LOC401957 LOC402175 LOC402269 LOC402634 LOC402715 LOC439994 LOC440040 LOC440330 LOC440386 LOC440434 LOC440864
LOC440895 LOC440910 LOC440982 LOC441052 LOC441081 LOC441124 LOC441155 LOC441204 LOC441239 LOC441241 LOC441259 LOC441268 LOC441454 LOC441488 LOC441511 LOC441528 LOC441601 LOC441666 LOC441870 LOC441907 LOC441956 LOC442060 LOC442064 LOC442293 LOC442382
LOC442427 LOC442446 LOC442465 LOC442572 LOC51145 LOC541473 LOC642204 LOC642335 LOC642355 LOC642361 LOC642366 LOC642423 LOC642441 LOC642502 LOC642574 LOC642643 LOC642648 LOC642669 LOC642677 LOC642730 LOC642776 LOC642852 LOC642929 LOC642943 LOC642969
LOC643072 LOC643085 LOC643201 LOC643327 LOC643339 LOC643355 LOC643373 LOC643381 LOC643438 LOC643441 LOC643486 LOC643496 LOC643513 LOC643520 LOC643542 LOC643554 LOC643576 LOC643630 LOC643675 LOC643770 LOC643888 LOC643896 LOC644006 LOC644058 LOC644090
LOC644135 LOC644172 LOC644215 LOC644265 LOC644277 LOC644357 LOC644383 LOC644422 LOC644504 LOC644525 LOC644554 LOC644584 LOC644656 LOC644717 LOC644727 LOC644762 LOC644794 LOC644838 LOC644852 LOC644893 LOC645086 LOC645139 LOC645262 LOC645263 LOC645321
LOC645434 LOC645481 LOC645485 LOC645553 LOC645598 LOC645645 LOC645752 LOC645852 LOC645937 LOC645967 LOC646012 LOC646014 LOC646066 LOC646071 LOC646179 LOC646197 LOC646227 LOC646241 LOC646268 LOC646471 LOC646482 LOC646484 LOC646588 LOC646626 LOC646652
LOC646674 LOC646719 LOC646736 LOC646767 LOC646778 LOC646853 LOC646862 LOC646903 LOC646927 LOC646938 LOC646970 LOC646976 LOC647145 LOC647208 LOC647275 LOC647323 LOC647481 LOC647654 LOC647983 LOC648570 LOC648761 LOC648934 LOC648987 LOC648999 LOC649133
LOC649201 LOC649238 LOC649294 LOC649305 LOC649330 LOC649935 LOC650024 LOC650157 LOC651714 LOC653071 LOC653155 LOC653160 LOC653303 LOC653380 LOC653541 LOC653581 LOC653631 LOC653653 LOC654342 LOC727799 LOC727919 LOC728660 LOC728819 LOC728877 LOC729078
LOC729316 LOC729458 LOC729545 LOC730668 LOC93432 LOC93463 LONP1 LONP2 LONRF1 LONRF2 LONRF3 LORICRIN LPA LPCAT1 LPCAT2 LPCAT3 LPCAT4 LPGAT1 LPIN1 LPIN2 LPIN3 LPL LPO LPP LPXN
LRATD1 LRBA LRCH1 LRCH2 LRCH3 LRCH4 LRFN4 LRG1 LRGUK LRIF1 LRIG1 LRIG2 LRIT3 LRMDA LRP1 LRP10 LRP12 LRP1B LRP5 LRP8 LRPAP1 LRPPRC LRR1 LRRC1 LRRC10
LRRC10B LRRC14 LRRC14B LRRC15 LRRC17 LRRC19 LRRC20 LRRC23 LRRC25 LRRC26 LRRC27 LRRC28 LRRC31 LRRC34 LRRC36 LRRC37A LRRC37A3 LRRC37A5P LRRC37B LRRC40 LRRC41 LRRC42 LRRC43 LRRC45 LRRC49
LRRC56 LRRC57 LRRC58 LRRC59 LRRC61 LRRC63 LRRC66 LRRC7 LRRC71 LRRC73 LRRC74A LRRC74B LRRC75A LRRC75B LRRC77P LRRC8A LRRC8B LRRC8D LRRC8E LRRCC1 LRRD1 LRRFIP1 LRRFIP2 LRRIQ3 LRRK1
LRRK2 LRRN1 LRRN2 LRRN3 LRRN4 LRRTM2 LRRTM4 LRSAM1 LRTM1 LRTM3 LRWD1 LSAMP LSG1 LSM1 LSM10 LSM11 LSM12 LSM12P1 LSM14A LSM14B LSM2 LSM3 LSM4 LSM5 LSM6
LSM7 LSM8 LSMEM1 LSP1 LSR LSS LST1 LTA LTAP1 LTB LTBP1 LTBP2 LTBP3 LTBP4 LTF LTK LTV1 LUC7L LUC7L2 LUC7L3 LURAP1L LUZP1 LUZP2 LUZP4 LVRN
LY6G5B LY6G5C LY6K LY6S-AS1 LY9 LYG1 LYL1 LYLDT1 LYPD1 LYPD3 LYPD5 LYPD8 LYPLA1 LYPLA2 LYPLAL1 LYRM1 LYRM2 LYRM4 LYRM7 LYRM9 LYSMD1 LYSMD2 LYSMD3 LYSMD4 LYST
LZTS1 LZTS2 M6PR MAB21L2 MAB21L3 MAB21L4 MACC1 MACF1 MACROD1 MACROD2 MACROH2A1 MACROH2A2 MAD1L1 MAD2L1 MAD2L1BP MAD2L2 MADCAM1 MADD MAEA MAEL MAF MAFA MAFB MAFF MAFG
MAFK MAGEA10 MAGEA12 MAGEA5P MAGEA8 MAGEB1 MAGEB17 MAGEB18 MAGEB2 MAGEB3 MAGEB4 MAGEB6 MAGEB6B MAGEC1 MAGEC3 MAGED1 MAGED2 MAGED4 MAGED4B MAGEE1 MAGEF1 MAGEH1 MAGEL2 MAGI1 MAGI2
MAGIX MAGT1 MAIP1 MAJIN MAK MAK16 MALSU1 MAMDC2 MAML1 MAML2 MAML3 MAMLD1 MAMSTR MAN1A1 MAN1A2 MAN1B1 MAN1C1 MAN2A1 MAN2A2 MAN2B1 MAN2B2 MAN2C1 MANBA MANEA MANEAL
MANF MAP10 MAP1A MAP1B MAP1LC3A MAP1LC3B MAP1LC3B2 MAP1LC3BP1 MAP1LC3C MAP1S MAP2 MAP2K5 MAP2K7 MAP3K1 MAP3K10 MAP3K11 MAP3K12 MAP3K13 MAP3K14 MAP3K19 MAP3K2 MAP3K21 MAP3K3 MAP3K4 MAP3K6
MAP3K7 MAP3K7CL MAP3K9 MAP4 MAP4K4 MAP4K5 MAP6 MAP6D1 MAP7 MAP7D1 MAP7D2 MAP7D3 MAP9 MAPK13 MAPK14 MAPK15 MAPK1IP1L MAPK3 MAPK4 MAPK7 MAPK8 MAPK8IP1 MAPK8IP1P1 MAPK8IP2 MAPK8IP3
MAPKAP1 MAPKAPK2 MAPKBP1 MAPT MARCHF10 MARCHF11 MARCHF2 MARCHF3 MARCHF4 MARCHF6 MARCHF7 MARCHF9 MARCKS MARCKSL1 MARF1 MARK1 MARK2 MARK3 MARK4 MARS1 MARVELD2 MARVELD3 MASP2 MAST1 MAST2
MAST3 MAST4 MASTL MAT1A MAT2B MATCAP1 MATCAP2 MATK MATN3 MATN4 MATR3 MAVS MAX MAZ MB21D2 MBD1 MBD2 MBD3 MBD3L1 MBD3L2 MBD3L4 MBD3L5 MBD4 MBD5 MBD6
MBIP MBLAC1 MBNL1 MBNL3 MBOAT1 MBOAT2 MBOAT4 MBOAT7 MBP MBTD1 MBTPS1 MBTPS2 MC1R MCAT MCC MCCC1 MCCC2 MCCD1 MCEE MCF2L MCF2L2 MCFD2 MCHR1 MCIDAS MCL1
MCM10 MCM2 MCM3 MCM3AP MCM4 MCM5 MCM6 MCM7 MCM8 MCM9 MCMDC2 MCOLN1 MCOLN2 MCPH1 MCRIP2 MCRS1 MCTP1 MCTP2 MCU MCUR1 MDC1 MDFI MDFIC MDGA1 MDH1
MDH1B MDH2 MDM2 MDM4 MDP1 ME2 ME3 MEAF6 MECOM MECP2 MECR MED1 MED12 MED12L MED13 MED13L MED14 MED15 MED16 MED17 MED19 MED20 MED21 MED22 MED25
MED26 MED27 MED28 MED29 MED30 MED31 MED4 MED6 MED7 MED8 MED9 MEDAG MEF2A MEF2B MEF2C MEF2D MEFV MEGF11 MEGF6 MEI1 MEIG1 MEIOC MEIS1 MEIS2 MEIS3
MEN1 MEOX1 MEOX2 MEPCE MESD MESP1 MESP2 MEST METAP1 METAP1D METAP2 METRN METRNL METTL1 METTL14 METTL15 METTL16 METTL17 METTL21C METTL22 METTL23 METTL24 METTL25 METTL25B METTL26
METTL2A METTL2B METTL3 METTL4 METTL8 METTL9 MEX3A MEX3B MEX3C MEX3D MFAP3 MFAP3L MFF MFHAS1 MFN1 MFN2 MFNG MFSD12 MFSD2A MFSD2B MFSD6L MGA MGAM MGARP MGAT1
MGAT2 MGAT3 MGAT4A MGAT4B MGAT4C MGAT4D MGAT5 MGAT5B MGC15885 MGC39545 MGME1 MGMT MGST3 MIA2 MIA3 MIB2 MICA MICAL1 MICAL2 MICAL3 MICALL1 MICALL2 MICOS10 MICOS13 MICU1
MICU2 MICU3 MID1 MID1IP1 MID2 MIDEAS MIDN MIEF1 MIEF2 MIER1 MIER2 MIER3 MIGA2 MIIP MILR1 MIMS1 MIMS2 MINDY1 MINDY2 MINDY3 MINDY4 MINDY4B MINK1 MINPP1 MIPEP
MIPEPP3 MIR1-1HG MIR1915HG MIR3667HG MIR3976HG MIR4453HG MIR646HG MIR663AHG MIR7-3HG MIR9-3HG MIR924HG MIS12 MIS18BP1 MISO1 MISP MITD1 MITF MIXL1 MKI67 MKLN1 MKNK1 MKRN1 MKRN2 MKRN3 MKRN4P
MKRN8P MKS1 MKX MLANA MLEC MLF1 MLF2 MLH1 MLH3 MLIP MLKL MLLT1 MLLT10 MLLT11 MLLT3 MLLT6 MLN MLPH MLX MLXIP MLXIPL MLYCD MMAA MMAB MMACHC
MMADHC MMD2 MMEL1 MMGT1 MMP1 MMP13 MMP15 MMP16 MMP17 MMP19 MMP24 MMP25 MMP28 MMRN2 MMS19 MMS22L MMUT MN1 MNAT1 MNDA MNMIP1 MNT MNX1 MNX1-AS1 MOCOS
MOCS1 MOCS2 MOCS3 MOG MOGS MOK MON1A MON1B MON2 MOP-1 MORC3 MORC4 MORF4 MORF4L1 MORF4L2 MORN1 MOSPD1 MOSPD2 MOSPD3 MOV10 MOV10L1 MPC1 MPC1L MPC2 MPDU1
MPDZ MPG MPHOSPH10 MPHOSPH6 MPHOSPH8 MPHOSPH9 MPIG6B MPL MPLKIP MPND MPO MPP1 MPP2 MPP3 MPP4 MPP7 MPPE1 MPPED1 MPRIP MPST MPV17 MPV17L MPV17L2 MPZ MPZL1
MPZL2 MR1 MRAP MRE11 MREG MRGBP MRGPRG MRGPRG-AS1 MRI1 MRM1 MRM2 MRM3 MRNIP MRO MROH1 MROH2A MROH2B MROH3P MROH5 MROH6 MROH7 MROH8 MROH9 MRPL1 MRPL10
MRPL11 MRPL12 MRPL13 MRPL14 MRPL15 MRPL16 MRPL17 MRPL18 MRPL19 MRPL2 MRPL21 MRPL22 MRPL23 MRPL24 MRPL27 MRPL28 MRPL3 MRPL30 MRPL32 MRPL33 MRPL34 MRPL35 MRPL36 MRPL37 MRPL39
MRPL4 MRPL40 MRPL41 MRPL42 MRPL43 MRPL44 MRPL45 MRPL45P2 MRPL46 MRPL47 MRPL49 MRPL50 MRPL51 MRPL52 MRPL53 MRPL54 MRPL55 MRPL57 MRPL9 MRPS10 MRPS11 MRPS12 MRPS14 MRPS15 MRPS16
MRPS17 MRPS18A MRPS18B MRPS18C MRPS2 MRPS21 MRPS22 MRPS23 MRPS24 MRPS25 MRPS26 MRPS27 MRPS28 MRPS30 MRPS31 MRPS33 MRPS34 MRPS35 MRPS5 MRPS6 MRPS7 MRPS9 MRRF MRS2 MRTFA
MRTFB MRTO4 MS4A1 MS4A10 MS4A13 MS4A14 MS4A4E MSANTD1 MSANTD2 MSANTD4 MSC MSGN1 MSH2 MSH3 MSH4 MSH5 MSH6 MSI1 MSI2 MSL1 MSL2 MSL3 MSL3B MSLN MSLNL
MSMO1 MSRA MSRB2 MSRB3 MSS51 MST1R MSTO1 MSX1 MSX2 MT-CO3 MTA1 MTA2 MTA3 MTARC1 MTARC2 MTBP MTCH1 MTCH2 MTCL1 MTCL2 MTCP1 MTDH MTERF1 MTERF2 MTERF3
MTERF4 MTF1 MTF2 MTFMT MTFP1 MTFR1 MTFR2 MTG1 MTG2 MTHFD1L MTHFD2 MTHFD2L MTHFR MTHFSD MTIF2 MTIF3 MTM1 MTMR1 MTMR10 MTMR11 MTMR14 MTMR2 MTMR3 MTMR6 MTMR7
MTMR8 MTMR9 MTNAP1 MTO1 MTOR MTRES1 MTREX MTRF1L MTRFR MTRR MTSS1 MTSS2 MTTP MTUS1 MTX1 MTX3 MUC1 MUC12 MUC15 MUC16 MUC2 MUC4 MUC5B MUC6 MUC7
MUCL1 MUCL3 MUM1 MUS81 MUSK MUSTN1 MUTYH MVB12A MVB12B MVD MX1 MX2 MXD3 MXD4 MXI1 MXRA5 MXRA7 MXRA8 MYB MYBBP1A MYBL1 MYBL2 MYBPH MYC MYCBP2
MYCBPAP MYCL MYCLP1 MYCN MYCNOS MYCT1 MYDGF MYEF2 MYEOV MYF5 MYF6 MYG1 MYH1 MYH10 MYH11 MYH13 MYH14 MYH15 MYH16 MYH2 MYH3 MYH4 MYH6 MYH7 MYH7B
MYH8 MYH9 MYL1 MYL10 MYL12A MYL12B MYL3 MYL5 MYL6B MYL7 MYL9 MYLIP MYLK MYLK2 MYLK3 MYNN MYO15A MYO15B MYO16 MYO18A MYO18B MYO19 MYO1A MYO3B MYO5B
MYO6 MYO7B MYO9A MYO9B MYOC MYOCD MYOD1 MYOF MYOG MYOM1 MYOM2 MYOM3 MYORG MYOT MYOZ1 MYOZ2 MYOZ3 MYPN MYPOP MYRF MYRFL MYRIP MYSM1 MYT1 MYT1L
MZB1 MZF1 MZT1 MZT2A MZT2B N4BP2 N4BP2L1 NAA10 NAA11 NAA16 NAA25 NAA30 NAA35 NAA38 NAA50 NAA80 NAAA NAALAD2 NAALADL1 NAALADL2 NAB1 NAB2 NABP1 NACA NACA2
NACA3P NACA4P NACAD NADK NADK2 NAE1 NAGA NAGK NAGLU NAGPA NAGS NAIF1 NALCN NALF1 NAMPTP1 NANOG NANOGNB NANOS1 NANP NAP1L1 NAP1L3 NAP1L4 NAP1L5 NAP1L6P NAPEPLD
NAPG NAPRT NAPSA NARS2 NAT1 NAT10 NAT16 NAT9 NATD1 NAV1 NAV2 NAV3 NAXE NBAS NBEA NBEAL1 NBEAL2 NBN NBPF1 NBPF10 NBPF11 NBPF12 NBPF20 NBPF22P NBPF3
NBPF4 NBPF6 NBPF7P NBPF8 NBPF9 NBR2 NCAM1 NCAPD3 NCAPG NCAPG2 NCAPH NCBP1 NCBP2 NCBP3 NCCRP1 NCEH1 NCF1 NCF1C NCK2 NCKAP1 NCKAP1L NCKAP5 NCKAP5L NCKIPSD NCLN
NCMAP NCOA1 NCOA2 NCOA3 NCOA4 NCOA5 NCOA6 NCOA7 NCOR1 NCOR1P2 NCOR2 NCR1 NCSTN NDC1 NDC80 NDE1 NDEL1 NDFIP1 NDFIP2 NDN NDNF NDOR1 NDP NDRG1 NDRG2
NDRG4 NDST1 NDST2 NDST3 NDST4 NDUFA1 NDUFA10 NDUFA11 NDUFA12 NDUFA13 NDUFA2 NDUFA3 NDUFA5 NDUFA6 NDUFA7 NDUFA8 NDUFA9 NDUFAB1 NDUFAF1 NDUFAF3 NDUFAF5 NDUFAF6 NDUFAF7 NDUFAF8 NDUFB1
NDUFB11 NDUFB2 NDUFB3 NDUFB5 NDUFB6 NDUFB7 NDUFB8 NDUFB9 NDUFC2 NDUFS1 NDUFS2 NDUFS3 NDUFS4 NDUFS7 NDUFS8 NDUFV1 NDUFV2 NDUFV3 NEBL NECAB1 NECAB3 NECAP1 NECAP2 NECTIN4 NEDD4
NEDD4L NEDD9 NEFH NEFL NEFM NEIL2 NEIL3 NEK1 NEK10 NEK11 NEK4 NEK6 NEK8 NELFA NELFB NELFCD NELFE NEMF NENF NEO1 NES NET1 NETO2 NEU1 NEU2
NEU3 NEU4 NEURL1 NEURL3 NEURL4 NEUROD2 NEUROD4 NEUROD6 NEUROG1 NEUROG3 NEXN NF2 NFAM1 NFASC NFAT5 NFATC1 NFATC2 NFATC2IP NFATC3 NFATC4 NFE2 NFE2L1 NFE2L2 NFE2L3 NFIA
NFIA-AS1 NFIB NFIC NFIL3 NFIX NFKB2 NFKBIB NFKBID NFKBIE NFKBIL1 NFKBIZ NFRKB NFS1 NFU1 NFX1 NFXL1 NFYA NFYB NFYC NGDN NGEF NGLY1 NGRN NHEJ1 NHERF1
NHERF2 NHERF4 NHLH1 NHLH2 NHLRC3 NHP2 NHS NHSL1 NHSL1-AS1 NHSL2 NIBAN2 NIBAN3 NICN1 NICOL1 NID2 NIF3L1 NIFK NIN NINL NIP7 NIPA1 NIPAL3 NIPBL NIPSNAP1 NIPSNAP2
NIPSNAP3A NIPSNAP3B NKAIN1 NKAIN3 NKAIN4 NKAP NKAPD1 NKAPL NKAPP1 NKD1 NKD2 NKG7 NKIRAS1 NKRF NKTR NKX1-1 NKX1-2 NKX2-1 NKX2-2 NKX2-3 NKX2-4 NKX2-5 NKX2-6 NKX3-1 NKX3-2
NKX6-2 NKX6-3 NLE1 NLGN1 NLGN2 NLGN3 NLGN4X NLGN4Y NLN NLRC3 NLRP1 NLRP11 NLRP12 NLRP13 NLRP6 NLRP7 NLRX1 NME2 NME3 NME4 NME5 NME6 NMNAT3 NMRK1 NMRK2
NMS NMU NNAT NNT NOA1 NOB1 NOC2L NOC3L NOC4L NOCT NOL10 NOL12 NOL4L NOL6 NOL7 NOL8 NOL9 NOLC1 NOM1 NOMO1 NOMO2 NOMO3 NONO NOP14 NOP2
NOP53 NOP56 NOP56P1 NOP58 NOP9 NOPCHAP1 NOS1 NOS1AP NOS2 NOS3 NOSIP NOSTRIN NOTCH2 NOTCH2NLA NOTCH3 NOTCH4 NOTO NOTUM NOVA1 NOX4 NOXA1 NOXO1 NOXRED1 NPAP1 NPAS1
NPAS2 NPAS3 NPAS4 NPAT NPC1 NPC1L1 NPCDR1 NPDC1 NPEPL1 NPFF NPHP1 NPHP3 NPHP4 NPIPA1 NPIPA3 NPIPB3 NPL NPM1 NPM1P28 NPM1P32 NPM1P39 NPM2 NPM3 NPNT NPPB
NPRL3 NPTN NPTX1 NPTX2 NPTXR NPVF NPW NQO2 NR0B2 NR1D1 NR1D2 NR1H2 NR1H3 NR1H4 NR1I2 NR1I3 NR2C2 NR2C2AP NR2E1 NR2E3 NR2F1 NR2F2 NR2F6 NR3C1 NR3C2
NR4A1 NR4A2 NR4A3 NR5A2 NR6A1 NRAP NRARP NRAS NRBF2 NRBP2 NRCAM NRDC NRDE2 NREP NRF1 NRG1 NRG2 NRG3 NRGN NRIP1 NRIP2 NRIP3 NRL NRM NRP1
NRP2 NRSN1 NRXN1 NRXN2 NRXN3 NSA2 NSD1 NSDHL NSFL1C NSG2 NSL1 NSMAF NSMCE3 NSMCE4A NSMF NSRP1 NSUN2 NSUN3 NSUN4 NSUN5 NSUN5P1 NSUN5P2 NSUN6 NT5C1B-RDH14 NT5C3A
NT5C3B NT5DC2 NT5E NT5M NTAN1 NTHL1 NTM NTM-AS1 NTMT1 NTMT2 NTN1 NTN4 NTNG1 NTPCR NTRK1 NTRK2 NTRK3 NUAK1 NUAK2 NUBPL NUCB1 NUCB2 NUCKS1 NUCLEOLIN NUDC
NUDCD1 NUDCD2 NUDCD3 NUDT1 NUDT10 NUDT11 NUDT13 NUDT15 NUDT16 NUDT16L1 NUDT16L2P NUDT17 NUDT18 NUDT19 NUDT2 NUDT21 NUDT22 NUDT3 NUDT4 NUDT5 NUDT6 NUDT7 NUDT8 NUDT9 NUF2
NUFIP1 NUGGC NUMA1 NUMB NUMBL NUP107 NUP133 NUP153 NUP155 NUP160 NUP188 NUP205 NUP210 NUP210L NUP210P1 NUP214 NUP35 NUP37 NUP42 NUP43 NUP50 NUP54 NUP58 NUP62 NUP62CL
NUP85 NUP93 NUP98 NUPR1 NUS1 NUTM1 NUTM2B NUTM2D NUTM2E NUTM2F NUTM2G NVL NWD1 NWD2 NXF1 NXF2 NXF3 NXF4 NXN NXNL2 NXPE1 NXPE2 NXPE3 NXPE4 NXPH1
NXPH2 NXPH3 NXPH4 NXT2 NYAP1 NYAP2 NYNRIN OAF OAS1 OAS3 OASL OAT OAZ1 OBI1 OBP2B OBSCN OBSCN-AS1 OBSL1 OCEL1 OCIAD1 OCIAD2 OCLM OCSTAMP ODAD1 ODAD3
ODAPH ODC1 ODF2 ODR4 OFCC1 OFD1 OGDH OGDHL OGFOD2 OGFOD3 OGFR OGFRL1 OGFRP1 OGG1 OGN OGT OLAH OLFM1 OLFM3 OLFML2A OLFML3 OLIG1 OLIG2 OLR1 OMA1
ONECUT1 ONECUT2 ONECUT3 OOEP OPA3 OPALIN OPHN1 OPLAH OPRL1 OPRPN OPTC OPTN OR2M1P OR52B6 OR5E1P OR7E85P ORAI1 ORAI2 ORC1 ORC2 ORC3 ORC4 ORC5 ORC6 ORMDL3
OS9 OSBP2 OSBPL10 OSBPL11 OSBPL2 OSBPL5 OSBPL6 OSBPL7 OSBPL9 OSCAR OSCP1 OSER1 OSGEPL1 OSGIN1 OSGIN2 OSMR OSR1 OSR2 OSTN OTC OTOA OTOF OTOG OTOL1 OTOP1
OTOS OTP OTUB1 OTUB2 OTUD1 OTUD3 OTUD4 OTUD5 OTUD7A OTUD7B OTULIN OTULINL OTX1 OTX2 OVCA2 OVCH1 OVCH2 OVGP1 OVOL1 OVOL2 OXA1L OXCT1 OXCT2 OXLD1 OXR1
OXTR P2RX1 P2RX2 P2RX4 P2RX6 P2RY11 P3H1 P3H2 P3H3 P3H4 P4HA1 P4HA2 P4HA3 P4HB P4HTM PA2G4 PABIR1 PABIR2 PABIR3 PABPC1 PABPC1L PABPC1L2A PABPC1L2B PABPC1P13 PABPC3
PABPC4 PABPC5 PABPN1 PABPN1L PACRG PACRGL PACS1 PACS2 PACSIN3 PADI1 PADI2 PADI4 PAEP PAF1 PAFAH1B1 PAG1 PAGE1 PAGE3 PAGE4 PAGR1 PAH PAICS PAK1 PAK3 PAK4
PAK6 PAK6-AS1 PALB2 PALD1 PALLD PALM PALM2AKAP2 PALM3 PALMD PALS1 PAM PAM16 PAN3 PANK1 PANK2 PANX1 PANX2 PANX3 PAOX PAPLN PAPOLA PAPOLB PAPOLG PAPPA2 PAQR3
PAQR6 PAQR7 PAQR8 PAQR9 PARD3 PARD3B PARD6A PARD6G PARG PARK7 PARL PARM1 PARN PARP1 PARP10 PARP11 PARP12 PARP14 PARP15 PARP16 PARP2 PARP3 PARP4 PARP6 PARP8
PARP9 PARPBP PARS2 PARVB PASK PATL1 PATL2 PATZ1 PAWR PAX1 PAX2 PAX3 PAX4 PAX5 PAX6 PAX7 PAX8 PAX9 PAXBP1 PAXIP1 PAXX PBDC1 PBLD PBRM1 PBX1
PBX2 PBX3 PBX4 PBXIP1 PC PCBD1 PCBD2 PCBP3 PCBP4 PCCA PCCB PCDH1 PCDH11X PCDH11Y PCDH15 PCDH17 PCDH19 PCDH20 PCDH7 PCDHB13 PCDHB16 PCDHGA1 PCDHGA11 PCDHGA12 PCDHGA2
PCDHGB1 PCDHGC4 PCDHGC5 PCED1A PCED1B PCED1CP PCF11 PCGF1 PCGF2 PCGF6 PCID2 PCIF1 PCK1 PCK2 PCLAF PCLO PCM1 PCMTD2 PCNA PCNP PCNT PCNX1 PCNX2 PCNX3 PCNX4
PCP2 PCP4 PCP4L1 PCSK1 PCSK1N PCSK2 PCSK4 PCSK5 PCSK6 PCSK7 PCYOX1 PCYOX1L PCYT1A PCYT1B PDC PDCD11 PDCD1LG2 PDCD2 PDCD2L PDCD4 PDCD5 PDCD6 PDCD7 PDE11A PDE12
PDE1C PDE4A PDE4C PDE4D PDE4DIP PDE5A PDE6D PDE6G PDE6H PDE7B PDF PDGFA PDGFRA PDGFRB PDGFRL PDHA1 PDHA2 PDHB PDHX PDIA2 PDIA3 PDIA4 PDIA5 PDIA6 PDK1
PDK2 PDK3 PDK4 PDLIM2 PDLIM4 PDLIM5 PDLIM7 PDP1 PDP2 PDPK1 PDPK2P PDPN PDPR PDRG1 PDS5A PDS5B PDSS1 PDSS2 PDX1 PDXDC1 PDXDC2P-NPIPB14P PDXK PDXP PDZD11 PDZD2
PDZD7 PDZD9 PDZK1IP1 PDZRN3 PDZRN4 PEAK1 PEAK3 PECAM1 PECR PEF1 PEG10 PEG3 PELI3 PELO PELP1 PEMT PEPD PER1 PER2 PER3 PERM1 PES1 PEX1 PEX10 PEX11A
PEX11B PEX11G PEX12 PEX13 PEX14 PEX16 PEX19 PEX2 PEX26 PEX3 PEX39 PEX5L PEX6 PEX7 PFDN1 PFDN2 PFDN4 PFKL PFKM PFKP PFN1 PFN1P3 PFN1P6 PFN2 PFN3
PFN4 PGA3 PGA4 PGA5 PGAM1 PGAM2 PGAM4 PGAM5 PGAP1 PGAP2 PGAP3 PGBD1 PGBD2 PGBD4 PGBD5 PGBDF PGC PGD PGGHG PGGT1BP1 PGK2 PGLS PGM3 PGM5 PGPEP1L
